Organism: Candida parapsilosis CDC317
Source: Gene Ontology annotations
Aspect: molecular function
Evidence codes: IEA electronic annotation

Genes annotated directly (1):
- ULP1 (Ulp1p): enables, IEA

Further genes annotated to more specific terms (6):
CPAR2_108180 CPAR2_406770 LAP3 MCA1 RIM13 YUH2

GO term: cysteine-type peptidase activity
Catalysis of the hydrolysis of peptide bonds in a polypeptide chain by a mechanism in which the sulfhydryl group of a cysteine residue at the active center acts as a nucleophile.
Identifier: GO:0008234
Parent terms: is a peptidase activity
Child terms with annotated genes: cysteine-type endopeptidase activity (2); cysteine-type deubiquitinase activity (3); cysteine-type exopeptidase activity (1)
